GOBP_ORGANOPHOSPHATE_CATABOLIC_PROCESS
Homo sapiens, MSigDB 2026.2.Hs, GO biological process

organophosphate catabolic process

Exact source: GO:0046434

Members (234):
SUCLG1, GDA, HDDC2, STING1, PAFAH1B3, MMUT, UPB1, ENTPD7, NUDT7, NCOR1, CNP, GPI, PLPP6, GAPDHS, IGF1, ABHD6, SUCLG2, IFNG, NT5C1B, PGAM1, NTSR1, MLXIPL, PPARA, SMPDL3B, NME1,
ENTPD2, UNG, EP300, SUCLA2, NT5M, ABHD16A, FOXK1, PNPLA6, NUDT4B, ZBTB7A, PSEN1, PFKP, HIF1A, SIRT6, APOC2, PRKAG3, ITPA, GPD1L, BPGM, DCTPP1, PLA2G4C, ZBTB20, SMPD4, SYNJ1, SMPD3,
PRDX6, ENPP6, APOC1, OGG1, ENO2, PNPLA8, PLA2G4F, PRKACA, PDE10A, PAFAH1B1, GIT1, PLA2G4B, GDPD1, NUDT8, GCKR, PAFAH1B2, ENTPD1, ENPP2, PGAM4, NUDT18, PFKL, HINT1, FLCN, DNPH1, SARM1,
ANGPTL3, PRKAA1, PARP14, XDH, PLA2G15, PDE2A, NT5C2, NUDT11, NUPR1, LDHA, NT5E, SLC2A6, INSR, ENO1, APP, PDXP, PDE4D, HK1, PFKFB3, LINC03106, PDE1A, PDE9A, INPP5F, PDE4C, PLA2G4D,
GPCPD1, SMUG1, ABHD16B, PLB1, NT5C1A, LIPC, MLST8, ENTPD3, JMJD8, ACAT1, TYMP, PLCG2, SAMHD1, UPP1, NUDT19, SMPD2, PLD2, UCP2, ENO4, PKLR, UPP2, ALDOC, ALDOB, PKM, HKDC1,
DUT, PRKAG1, P2RX7, ABHD12, GDE1, PRXL2C, NEIL2, NUDT4, PFKFB1, ALDOA, PRKAG2, PLCB1, AMPD3, SMPD1, DPYS, PLCG1, ARNT, PDE5A, PLA2G4A, GDPD3, TDG, ENTPD5, PFKFB4, PDE7A, MLYCD,
RPTOR, APOA2, NUDT17, PNLIPRP2, PLA2G5, DERA, GNAT1, PGK2, HPRT1, TIGAR, PLA2G6, PNP, MBD4, CDA, NUDT15, ADPGK, ASAH1, SLC4A4, FBP1, UCHL1, ARL2, FOXK2, NUDT16, NEIL1, PGM1,
FHIT, LDLR, ABHD12B, NT5C, GAPDH, OGT, ENPP7, PRKAA2, PDE8A, SCARB1, ENO3, FITM2, ACOT7, PRKCD, NNMT, NUDT12, NT5C3A, NT5DC4, PPP2CA, PLA2G7, GCK, PGAM2, PDE4B, TRIM63, ENTPD6,
PLA2G4E, NUDT10, DPYD, PFKFB2, INS, NUDT3, EIF6, PDE8B, PNPLA7, VNN1, PDE7B, NUDT5, VCP, PGK1, ADA, SRC, PFKM, HDAC4, PSAP, GPD1, ACTN3, NTHL1, CBFA2T3, ENTPD8, PDE4A,
ENTPD4, LIPG, HK2, PLA2G10, PON1, HK3, MTOR, TPI1, PLD1
